Organism: Homo sapiens
Source: Harmonizome dataset TargetScan Predicted Conserved microRNA Targets
Set type: microRNA
Association: target gene-microRNA associations predicted using conserved miRNA seed sequences
Measurement: association by computational motif search

Genes (11):
- PCLAF (PCNA clamp associated factor)
- GRIK3 (glutamate ionotropic receptor kainate type subunit 3)
- ZNF554 (zinc finger protein 554)
- RBM19 (RNA binding motif protein 19)
- CIC (capicua transcriptional repressor)
- BCL2 (BCL2 apoptosis regulator)
- KDM6B (lysine demethylase 6B)
- ARHGAP39 (Rho GTPase activating protein 39)
- WDTC1 (WD and tetratricopeptide repeats 1)
- GATAD2B (GATA zinc finger domain containing 2B)
- WASF2 (WASP family member 2)

Set: hsa-miR-4638-5p
Link: http://www.targetscan.org/cgi-bin/targetscan/vert_70/targetscan.cgi?mirg=hsa-miR-4638-5p
